# Salirasib

Organism: Homo sapiens
Source: DSigDB
Evidence: PubChem bioassay activity

Targets (7):
- BLM (BLM RecQ like helicase): Potency 31.6228 uM
- CYP1A2 (cytochrome P450 family 1 subfamily A member 2)
- GMNN (geminin DNA replication inhibitor): Potency 11.2202 uM
- MPHOSPH8 (M-phase phosphoprotein 8): Potency 56.2341 uM
- POLH (DNA polymerase eta): Potency 31.6228 uM
- POLI (DNA polymerase iota): Potency 25.1189 uM
- PTGER2 (prostaglandin E receptor 2)
